# Zbtb10 (zinc finger and BTB domain containing 10)

Organism: Mus musculus
Source: RegNetwork

Targets (1):
Pou5f1
